GO term: protein homodimerization activity
Species: Gallus gallus
Database: Gene Ontology annotations
Description: Binding to an identical protein to form a homodimer.
Identifier: GO:0042803
Parent terms: is a identical protein binding; is a protein dimerization activity
Aspect: molecular function
Evidence codes: IDA direct assay; IEA electronic annotation; IMP mutant phenotype; IPI physical interaction; ISA sequence alignment; ISO sequence orthology; ISS sequence or structural similarity

Genes annotated directly (23):
- ACTN1 (actinin, alpha 1): enables, IDA PMID:8037676
- ATIC (5-aminoimidazole-4-carboxamide ribonucleotide formyltransferase/IMP cyclohydrolase): enables, IPI with ATIC PMID:11323713; IEA
- ATVR1 (serine/threonine-protein kinase receptor): enables, IEA; ISA PMID:10885742
- BLM (Bloom syndrome RecQ like helicase): enables, IDA PMID:28228481; IEA; ISS
- CHRNA7 (cholinergic receptor nicotinic alpha 7 subunit): enables, ISS PMID:8145738
- FZD4 (frizzled class receptor 4): enables, IEA; ISO PMID:11044615
- GLDC (glycine decarboxylase): enables, IDA PMID:3426593; IDA PMID:7440562; IDA PMID:7440563
- GOT2 (glutamic-oxaloacetic transaminase 2): enables, IPI with GOT2 PMID:8665890
- HES1 (hes family bHLH transcription factor 1): enables, IDA PMID:11076679; IEA
- HSF1 (heat shock transcription factor 1): enables, IDA PMID:9716376; IEA
- HSF2 (heat shock transcription factor 2): enables, IDA PMID:9716376; IEA
- HSF3 (heat shock factor protein 3): enables, IDA PMID:21813737; IDA PMID:9716376; IEA
- MYH9 (myosin, heavy chain 9, non-muscle): enables, IEA; ISS PMID:1912569
- OPN1LW (opsin 1 (cone pigments), long-wave-sensitive (color blindness, protan)): enables, IDA PMID:2605226
- PTPRS (protein tyrosine phosphatase, receptor type S): enables, IDA PMID:17178832
- RBPMS2 (RNA binding protein, mRNA processing factor 2): enables, IPI with RBPMS2 PMID:25064856; IEA
- RHO (rhodopsin): enables, IDA PMID:2605226
- S100A6 (S100 calcium binding protein A6): enables, IDA PMID:8925441; IEA
- SKI (SKI proto-oncogene): enables, IMP PMID:9927733
- SKIL (SKI like proto-oncogene): enables, IMP PMID:9927733
- TGFB2 (transforming growth factor beta 2): enables, ISS; IEA; ISA PMID:10401723
- TMEM173 (transmembrane protein 173): enables, IDA PMID:30842659; IEA; ISS
- VCL (vinculin): enables, IDA PMID:8037676

Genes annotated directly: enables, IEA (371):
GOLGA5, BNIP3, TERF2, CSF1R, ISCU, PDCD6, PRMT1, CPOX, GALE, RRM2, HNF4A, COQ9, SLC51A, PSMD7, DROSHA, KHK, IMPA2, RBM11, CDADC1, MTCL1, JAM3, A0A8V0ZRX3, IDH1, A0A8V0YFC0, TMEM192,
TMEM132A, TRPC6, XDH, CEP131, IRAK2, BARD1, ASMT, CEP43, EXT1, HESX1, PAPSS1, PLN, GLB1, GCH1, CCDC88A, GHR, TERT, SMCHD1, MAP3K12, SUPV3L1, TRIM37, FAP, ABCG4, ERN2, IDE,
PGRMC1, SRR, PLD6, ADRA2A, SRM, LRP6, POU3F3, FGFR1, HSF4, CHKA, MSTN, UHRF1BP1L, ST3GAL2, SLC33A1, HIP1, SPPL2A, KIT, SNRPC, EPHX2, EPRS, CREB3L3, ERN1, ERBB4, CEP57, WWTR1,
DGKD, TARBP2, NOS2, SCARB2, ECT2, EEA1, MAP3K13, RACK1, ALS2, ACTN4, ANO6, PEX11B, SLK, PTPA, MID2, PRPH2, DIAPH3, DST, ACOD1L, ZDHHC2, ZNF318, HEYL, ACOX1, ZHX3, SLIT2,
NAA60, NKX2-5, DNTTIP1, DARS2, EIF2AK1, MSH2, LOC121109235, CYP2R1, CASR, UPB1, CIP2A, GLCE, PNPO, TERF1, PTPRT, ARNT, AOC1, SNF8, RABEP1, PHETA2, TM4SF19, XPA, NECTIN3, TP53BP2, HOGA1,
BHLHE40, DSG2, PITPNM1, DNM1L, ABCB10, GRHPR, GSS, CER1, IKZF3, MIXL1, NPR3, STOM, NR0B2, EXD2, CACYBP, S100Z, MYOD1, ITPR1, STAT1, RAB11FIP3, KMT2A, PRTFDC1, HOOK1, CAT, TIMM10,
YARS2, GEN1, CHMP4C, GPD1L2, ISPD, MAD2L1, CANT1, NUDT5, SOX6, ACOT7, CLCN1, A0A8V0ZUU8, TRNT1, DNM1, SLC5A5, STARD3, HPD, ODC, TYR, MAP3K5, ABCB7, HM13, ABCD2, LRRK2, FIBIN,
RAB11FIP2, SLC26A5, TOX3, MYOM1, CIDEA, ZHX2, HVCN1, TFAP4, SARS1, HAND1, SNX1, ATF2, HAND2, HPS4, AGR2, DUSP29, MYOM3, ECE1, ALDH3A2, NUDT21, ALDH1A3, VWA1, SLC30A8, CCDC66, NFS1,
DGCR8, ZBTB7B, PANK3, DCLRE1B, VAPB, CNOT9, XPNPEP1, CD247, CADM1, DSCAML1, AGXT, NR2F2, LPL, TSC2, ZBTB32, VPS4B, PEX11A, FBLN5, WRN, KYNU, PPCS, WARS, TRIM8, JCHAIN, KCNH2,
ENDOG, ADIPOQ, LRP4, ABCG1, FECH, PECAM1, PDXK, TMEM27, CISD1, BHLHE41, TPST1, GPD1L, HIP1R, PDXP, A0A8V0XVE2, TBC1D22A, DAB2IP, MGAT2, CBS, FOXP2, SLC4A1, STC2, GRPEL2, FLT4, CST7,
MTHFD1L, STK26, TMIGD1, THBS1, CCDC103, KYAT1, FICD, STK4, FZD9, TBX15, A0A8V0YXK2, MSI1, PPP1R36, A0A8V0XI19, LHPP, NADK2, DGAT2, GLA, ATG7, ADD2, TCF3, HMOX1, C16orf89, AMBP, NOD1,
MORC1, SFPQ, APPL2, FLRT3, GGCT, BAK1, INPP5F, RNF8, TKT, MTPAP, GDNF, A0A8V0X5B8, CLN6, A0A8V1A3E0, CHST4, GID8, GREM1, NOG, CATSPER4, APOA4, HIF1AN, CEP135, NRBP1, SERPINF2, CUBN,
AOX1, TWIST1, B2M, GRPEL1, A0A8V0X7R9, NQO2, STK25, MIGA2, S100A1, IL6R, FXR1, ZBTB38, CADM3, UXS1, GZMA, RAP1GAP1, WDR54, CARD9, LCT, CGAS, TFRC, A0A8V0YDX3, CDA, LOC107050492, SHMT1,
XPNPEP3, PDCD10, COL9A1, RCHY1, BMPR1A, KIF20B, CAV2, NAGA, ABCB9, HMGCS1, CRYM, ANO1, FGFR2, GRHL1, ACOD1, SDCBP2, CECR1, BLOC1S6, TYRP1, ENPP1, FMR1, MASP1, S100A11, S100B, HSPB8,
RAB11FIP4, COMMD1, DPYD, SLC25A14, SRGAP2, PHETA1, TPR, GSTM2, TPD52, ADAM10, PTPRO, PEX7, MID1, GPD1, MMACHC, TPST2, CENPF, SRF, NECTIN1, HSP90AB1, GOPC

Genes annotated directly: enables, IEA; ISS (21):
AXIN1, HSPB1, KLHL7, MFSD1, NTRK1, PARK7, PARP1, PHB2, PIP4K2A, QTRT2, RABL3, RAG1, SPPL2C, ST6GAL1, STAT3, STK10, STUB1, TPD52L1, TYW5, UBA5, VIL1

Genes annotated directly: enables, ISS (13):
- NTRK2 (neurotrophic receptor tyrosine kinase 2)
- TESC (tescalcin)
- RNASE6 (ribonuclease A family member k6)
- LDB1 (LIM domain binding 1)
- PRPS2 (phosphoribosyl pyrophosphate synthetase 2)
- APOA1 (apolipoprotein AI)
- MGAT4A (alpha-1,3-mannosyl-glycoprotein 4-beta-N-acetylglucosaminyltransferase A)
- CHUK (component of inhibitor of nuclear factor kappa B kinase complex)
- PAFAH1B2 (platelet activating factor acetylhydrolase 1b catalytic subunit 2)
- TPM1 (tropomyosin 1)
- TENM1 (teneurin transmembrane protein 1)
- TENM2 (teneurin transmembrane protein 2)
- TPM2 (tropomyosin 2)

Genes annotated directly: enables, ISS; IEA (4):
TPI1, CRYAB, CARNMT1, INHBB

Shown not to apply (2):
- MYO6 (myosin VI): enables, IDA PMID:15044955
- NUDT16L1 (nudix hydrolase 16 like 1): enables, ISS
